Structure: roof plate diencephalic region
Species: Danio rerio
Database: Alliance of Genome Resources curated wild-type expression
Description: Roof plate that is part of the diencephalic region.
Identifier: ZFA:0001358
Parent terms: is a anatomical entity; is a portion of tissue; part of diencephalon; part of roof plate
Aspect: zebrafish anatomy

Genes expressed here (4):
- irx1b (iroquois homeobox 1b): (Pharyngula:Prim-5, RNA in situ) PMID:16217788
- lmx1bb (LIM homeobox transcription factor 1, beta b): (Hatching:Long-pec, RNA in situ) PMID:22180728
- vgll4a (vestigial-like family member 4a): (Hatching:Long-pec, RNA in situ) PMID:29454044
- wnt3a (wingless-type MMTV integration site family, member 3A): (Pharyngula:Prim-5, RNA in situ) PMID:22475147; (Segmentation:10-13 somites, RNA in situ) PMID:22475147
